otic vesicle development
Danio rerio, Gene Ontology annotations

The process whose specific outcome is the progression of the otic vesicle over time, from its formation to the mature structure. The otic vesicle is a transient embryonic structure formed during development of the vertebrate inner ear.

Identifier: GO:0071599
Parent terms: is a sensory organ development; is a tube development; is a inner ear development; is a epithelium development
Child terms with annotated genes: otic vesicle morphogenesis (23)
Aspect: biological process
Evidence codes: IGI genetic interaction; IMP mutant phenotype

Genes annotated directly (24):
- ahi1 (Abelson helper integration site 1): acts upstream of or within, IMP PMID:25616960
- apc (APC regulator of WNT signaling pathway): acts upstream of or within, IMP PMID:14534590
- crbn (cereblon): involved in, IMP PMID:20223979
- dlx3b (distal-less homeobox 3b): acts upstream of or within, IMP PMID:12070088
- esrrga (estrogen related receptor gamma a): acts upstream of or within, IMP PMID:24744145
- esrrgb (estrogen related receptor gamma b): acts upstream of or within, IMP PMID:24744145
- fgf3 (fibroblast growth factor 3): acts upstream of or within, IGI with ZFIN:ZDB-GENO-140402-3, ZFIN:ZDB-MRPHLNO-141230-19, ZFIN:ZDB-MRPHLNO-141230-20 PMID:24677486
- fgf8a (fibroblast growth factor 8a): acts upstream of or within, IGI with ZFIN:ZDB-GENO-101119-36, ZFIN:ZDB-MRPHLNO-141230-19, ZFIN:ZDB-MRPHLNO-141230-20 PMID:24677486
- gsc (goosecoid): acts upstream of or within, IMP PMID:27791112
- hoxb1b (homeobox B1b): acts upstream of or within, IMP PMID:23299976
- kcng4b (potassium voltage-gated channel modifier subfamily G member 4b): acts upstream of or within, IMP PMID:38492873
- mib1 (MIB E3 ubiquitin protein ligase 1): acts upstream of or within, IMP PMID:9007247; IMP PMID:9806913
- myo6a (myosin VIa): acts upstream of or within, IMP PMID:35328790
- npc1 (Niemann-Pick disease, type C1): acts upstream of or within, IMP PMID:33722902
- npc2.1 (NPC intracellular cholesterol transporter 2, tandem duplicate 1): acts upstream of or within, IMP PMID:33722902
- pogza (pogo transposable element derived with ZNF domain a): acts upstream of or within, IMP PMID:25533962
- rbm24a (RNA binding motif protein 24a): acts upstream of or within, IMP PMID:33036919
- rgs18 (regulator of G protein signaling 18): acts upstream of or within, IMP PMID:22308195
- sox2 (SRY-box transcription factor 2): acts upstream of or within, IMP PMID:29355523
- supt6h (SPT6 homolog, histone chaperone and transcription elongation factor): acts upstream of or within, IMP PMID:9007247
- tfap2a (transcription factor AP-2 alpha): acts upstream of or within, IMP PMID:25781991
- vdrb (vitamin D receptor b): acts upstream of or within, IMP PMID:27526995
- wfs1a (Wolfram syndrome 1a (wolframin)): acts upstream of or within, IMP PMID:35325133
- wwc1 (WW and C2 domain containing 1): acts upstream of or within, IMP PMID:25533962

Further genes annotated to more specific terms (18):
- cep290 (centrosomal protein 290)
- chrd (chordin)
- cul4a (cullin 4A)
- dlx4b (distal-less homeobox 4b)
- fsta (follistatin a)
- gata3 (GATA binding protein 3)
- hnf1ba (HNF1 homeobox Ba)
- msx1b (muscle segment homeobox 1b)
- msx2b (muscle segment homeobox 2b)
- msx3 (muscle segment homeobox 3)
- nfe2 (nuclear factor, erythroid 2)
- pax8 (paired box 8)
- sharpin (SHANK-associated RH domain interacting protein)
- shrprbck1r (sharpin and rbck1 related)
- smad5 (SMAD family member 5)
- sox3 (SRY-box transcription factor 3)
- sox9a (SRY-box transcription factor 9a)
- stm (starmaker)
